MRPL37
Homo sapiens, Enrichr library BioPlex 2017

Set type: proteins that physically interact with the named protein or belong to its complex
Resource: http://bioplex.hms.harvard.edu/

Genes (21):
MRPL50, MRPL55, MRPL46, MRPL16, MRPS30, PDP1, MRPL51, MRPL49, MRPL38, DNLZ, MALSU1, MRPL45, HSPD1, MRPL13, MRPL27, MRPL28, MRPL11, MRPL47, MRPL40, DHRS4, MRPL24
